microRNA set: negative regulation of muscle contraction
Species: Homo sapiens
Database: miEAA, miRPathDB GO Biological process mature

microRNAs (1):
hsa-miR-127-3p
